Organism: Mus musculus
Source: miEAA, miRBase Chromosomes precursor

microRNAs (54):
- mmu-let-7a-2
- mmu-let-7g
- mmu-mir-100
- mmu-mir-101c
- mmu-mir-12204
- mmu-mir-12205
- mmu-mir-12206
- mmu-mir-125b-1
- mmu-mir-128-2
- mmu-mir-130c
- mmu-mir-135a-1
- mmu-mir-138-1
- mmu-mir-184
- mmu-mir-1899
- mmu-mir-1900
- mmu-mir-190a
- mmu-mir-191
- mmu-mir-1946b
- mmu-mir-1970c
- mmu-mir-199a-1
- mmu-mir-2136
- mmu-mir-26a-1
- mmu-mir-3109
- mmu-mir-34b
- mmu-mir-34c
- mmu-mir-425
- mmu-mir-467h
- mmu-mir-5133
- mmu-mir-5618
- mmu-mir-5626
- mmu-mir-5710
- mmu-mir-6236
- mmu-mir-6237
- mmu-mir-6244
- mmu-mir-6385
- mmu-mir-6386
- mmu-mir-7081
- mmu-mir-7082
- mmu-mir-7083
- mmu-mir-7084
- mmu-mir-7085
- mmu-mir-7086
- mmu-mir-7087
- mmu-mir-7088
- mmu-mir-7089
- mmu-mir-7090
- mmu-mir-711
- mmu-mir-7241
- mmu-mir-7242
- mmu-mir-7243
- mmu-mir-7650
- mmu-mir-7656
- mmu-mir-8106
- mmu-mir-8107

microRNA set: Chromosome 9
